Pteronotus gymnonotus: curated Gene Ontology annotations
Source: UniProt-GOA
Evidence codes: ISS sequence or structural similarity

mitochondrial inner membrane (cellular component, GO:0005743)
- MT-CYB (Cytochrome b): located in, ISS
